Schwalie et al.Nature.P1, Adipose tissue
Mus musculus, CellMarker 2.0

Papers: A stromal cell population that inhibits adipogenesis in mammalian fat depots. Nature 2018 (PMID 29925944)
Tissue: Adipose tissue
Condition: normal

Marker genes (187):
- Ace: single-cell sequencing (PMID 29925944)
- Ackr2: single-cell sequencing (PMID 29925944)
- Ackr3: single-cell sequencing (PMID 29925944)
- Adamts16: single-cell sequencing (PMID 29925944)
- Adgrd1: single-cell sequencing (PMID 29925944)
- Aif1l: single-cell sequencing (PMID 29925944)
- Akap19: single-cell sequencing (PMID 29925944)
- Akr1c14: single-cell sequencing (PMID 29925944)
- Akr1c18 (aldo-keto reductase family 1, member C18): single-cell sequencing (PMID 29925944)
- Aldh1a3: single-cell sequencing (PMID 29925944)
- Anks1 (ankyrin repeat and SAM domain containing 1): single-cell sequencing (PMID 29925944)
- Ano3: single-cell sequencing (PMID 29925944)
- Anxa1: single-cell sequencing (PMID 29925944)
- Anxa3: single-cell sequencing (PMID 29925944)
- Axl: single-cell sequencing (PMID 29925944)
- Basp1: single-cell sequencing (PMID 29925944)
- C3: single-cell sequencing (PMID 29925944)
- Ca8: single-cell sequencing (PMID 29925944)
- Cadm3: single-cell sequencing (PMID 29925944)
- Calcrl: single-cell sequencing (PMID 29925944)
- Calr: single-cell sequencing (PMID 29925944)
- Carhsp1: single-cell sequencing (PMID 29925944)
- Cd248: single-cell sequencing (PMID 29925944)
- Cd55: single-cell sequencing (PMID 29925944)
- Clec3b: single-cell sequencing (PMID 29925944)
- Clip1: single-cell sequencing (PMID 29925944)
- Clip4: single-cell sequencing (PMID 29925944)
- Col14a1: single-cell sequencing (PMID 29925944)
- Creb5: single-cell sequencing (PMID 29925944)
- Crispld1: single-cell sequencing (PMID 29925944)
- Cxcl13: single-cell sequencing (PMID 29925944)
- D17H6S53E: single-cell sequencing (PMID 29925944)
- Dbn1: single-cell sequencing (PMID 29925944)
- Disp1: single-cell sequencing (PMID 29925944)
- Dmrt2: single-cell sequencing (PMID 29925944)
- Dpp4: single-cell sequencing (PMID 29925944)
- Dpt: single-cell sequencing (PMID 29925944)
- Duoxa1: single-cell sequencing (PMID 29925944)
- Edn1: single-cell sequencing (PMID 29925944)
- Efhd1: single-cell sequencing (PMID 29925944)
- Efna5: single-cell sequencing (PMID 29925944)
- Ehd1: single-cell sequencing (PMID 29925944)
- Eln (elastin): single-cell sequencing (PMID 29925944)
- Emx2: single-cell sequencing (PMID 29925944)
- Epdr1: single-cell sequencing (PMID 29925944)
- Fau: single-cell sequencing (PMID 29925944)
- Fbn1: single-cell sequencing (PMID 29925944)
- Fez1: single-cell sequencing (PMID 29925944)
- Fgf2: single-cell sequencing (PMID 29925944)
- Fhl1: single-cell sequencing (PMID 29925944)
- Fn1: single-cell sequencing (PMID 29925944)
- Fndc1: single-cell sequencing (PMID 29925944)
- Galnt16: single-cell sequencing (PMID 29925944)
- Gan: single-cell sequencing (PMID 29925944)
- Gda: single-cell sequencing (PMID 29925944)
- Gnpnat1: single-cell sequencing (PMID 29925944)
- Gpx3 (glutathione peroxidase 3): single-cell sequencing (PMID 29925944)
- Hdac7: single-cell sequencing (PMID 29925944)
- Heg1: single-cell sequencing (PMID 29925944)
- Htra3: single-cell sequencing (PMID 29925944)
- Ifi27l2a: single-cell sequencing (PMID 29925944)
- Igfbp5: single-cell sequencing (PMID 29925944)
- Igfbp6: single-cell sequencing (PMID 29925944)
- Il13ra1: single-cell sequencing (PMID 29925944)
- Il18: single-cell sequencing (PMID 29925944)
- Il1r2: single-cell sequencing (PMID 29925944)
- Il33: single-cell sequencing (PMID 29925944)
- Ildr2: single-cell sequencing (PMID 29925944)
- Iqsec1: single-cell sequencing (PMID 29925944)
- Irak4: single-cell sequencing (PMID 29925944)
- Irf2: single-cell sequencing (PMID 29925944)
- Islr: single-cell sequencing (PMID 29925944)
- Islr2: single-cell sequencing (PMID 29925944)
- Itga11 (integrin alpha 11): single-cell sequencing (PMID 29925944)
- Kank1: single-cell sequencing (PMID 29925944)
- Kcnk5: single-cell sequencing (PMID 29925944)
- Klf3: single-cell sequencing (PMID 29925944)
- Krt19: single-cell sequencing (PMID 29925944)
- Limch1: single-cell sequencing (PMID 29925944)
- Loxl1: single-cell sequencing (PMID 29925944)
- Lrrn4cl (LRRN4 C-terminal like): single-cell sequencing (PMID 29925944)
- Lurap1l (leucine rich adaptor protein 1-like): single-cell sequencing (PMID 29925944)
- Ly6a: single-cell sequencing (PMID 29925944)
- Ly6c1: single-cell sequencing (PMID 29925944)
- Marcks (myristoylated alanine rich protein kinase C substrate): single-cell sequencing (PMID 29925944)
- Metrnl: single-cell sequencing (PMID 29925944)
- Mfap5: single-cell sequencing (PMID 29925944)
- Mgll: single-cell sequencing (PMID 29925944)
- Mir703: single-cell sequencing (PMID 29925944)
- Mustn1: single-cell sequencing (PMID 29925944)
- Myh10: single-cell sequencing (PMID 29925944)
- Nhsl1: single-cell sequencing (PMID 29925944)
- Nin: single-cell sequencing (PMID 29925944)
- Notch2: single-cell sequencing (PMID 29925944)
- Ogn: single-cell sequencing (PMID 29925944)
- Opcml: single-cell sequencing (PMID 29925944)
- Osr2: single-cell sequencing (PMID 29925944)
- Pcdh20: single-cell sequencing (PMID 29925944)
- Pcolce2 (procollagen C-endopeptidase enhancer 2): single-cell sequencing (PMID 29925944)
- Pcsk6: single-cell sequencing (PMID 29925944)
- Pdpn: single-cell sequencing (PMID 29925944)
- Pgd: single-cell sequencing (PMID 29925944)
- Pgr: single-cell sequencing (PMID 29925944)
- Pi16: single-cell sequencing (PMID 29925944)
- Pla1a: single-cell sequencing (PMID 29925944)
- Plac8: single-cell sequencing (PMID 29925944)
- Plau: single-cell sequencing (PMID 29925944)
- Plce1 (phospholipase C, epsilon 1): single-cell sequencing (PMID 29925944)
- Plpp3: single-cell sequencing (PMID 29925944)
- Poglut3: reported as Kdelc2; single-cell sequencing (PMID 29925944)
- Prkca: single-cell sequencing (PMID 29925944)
- Procr: single-cell sequencing (PMID 29925944)
- Prrx1: single-cell sequencing (PMID 29925944)
- Qpct (glutaminyl-peptide cyclotransferase (glutaminyl cyclase)): single-cell sequencing (PMID 29925944)
- Rab32: single-cell sequencing (PMID 29925944)
- Rab38: single-cell sequencing (PMID 29925944)
- Rbpj: single-cell sequencing (PMID 29925944)
- Rhoa (ras homolog family member A): single-cell sequencing (PMID 29925944)
- Rpl13: single-cell sequencing (PMID 29925944)
- Rpl14: single-cell sequencing (PMID 29925944)
- Rpl17: single-cell sequencing (PMID 29925944)
- Rpl18a: single-cell sequencing (PMID 29925944)
- Rpl19: single-cell sequencing (PMID 29925944)
- Rpl21: single-cell sequencing (PMID 29925944)
- Rpl23a: single-cell sequencing (PMID 29925944)
- Rpl30: single-cell sequencing (PMID 29925944)
- Rpl31: single-cell sequencing (PMID 29925944)
- Rpl32: single-cell sequencing (PMID 29925944)
- Rpl35: single-cell sequencing (PMID 29925944)
- Rpl36: single-cell sequencing (PMID 29925944)
- Rpl37: single-cell sequencing (PMID 29925944)
- Rpl37a: single-cell sequencing (PMID 29925944)
- Rpl39: single-cell sequencing (PMID 29925944)
- Rpl41: single-cell sequencing (PMID 29925944)
- Rpl9: single-cell sequencing (PMID 29925944)
- Rps10: single-cell sequencing (PMID 29925944)
- Rps11 (ribosomal protein S11): single-cell sequencing (PMID 29925944)
- Rps12: single-cell sequencing (PMID 29925944)
- Rps14 (ribosomal protein S14): single-cell sequencing (PMID 29925944)
- Rps15a: single-cell sequencing (PMID 29925944)
- Rps17: single-cell sequencing (PMID 29925944)
- Rps18: single-cell sequencing (PMID 29925944)
- Rps19: single-cell sequencing (PMID 29925944)
- Rps2: single-cell sequencing (PMID 29925944)
- Rps20: single-cell sequencing (PMID 29925944)
- Rps23: single-cell sequencing (PMID 29925944)
- Rps24: single-cell sequencing (PMID 29925944)
- Rps25: single-cell sequencing (PMID 29925944)
- Rps26: single-cell sequencing (PMID 29925944)
- Rps27: single-cell sequencing (PMID 29925944)
- Rps28: single-cell sequencing (PMID 29925944)
- Rps29: single-cell sequencing (PMID 29925944)
- Rps3a1: single-cell sequencing (PMID 29925944)
- Rps4x: single-cell sequencing (PMID 29925944)
- Rps7: single-cell sequencing (PMID 29925944)
- Rps8: single-cell sequencing (PMID 29925944)
- Rps9: single-cell sequencing (PMID 29925944)
- S100a11: single-cell sequencing (PMID 29925944)
- S100a13: single-cell sequencing (PMID 29925944)
- Sbsn: single-cell sequencing (PMID 29925944)
- Scara3 (scavenger receptor class A, member 3): single-cell sequencing (PMID 29925944)
- Scara5 (scavenger receptor class A, member 5): single-cell sequencing (PMID 29925944)
- Sdf2l1: single-cell sequencing (PMID 29925944)
- Sema3c: single-cell sequencing (PMID 29925944)
- Serpinb6a: single-cell sequencing (PMID 29925944)
- Sfrp4: single-cell sequencing (PMID 29925944)
- Slc34a2 (solute carrier family 34 (sodium phosphate), member 2): single-cell sequencing (PMID 29925944)
- Slco3a1: single-cell sequencing (PMID 29925944)
- Smpd3: single-cell sequencing (PMID 29925944)
- Sod3: single-cell sequencing (PMID 29925944)
- Steap3 (STEAP family member 3): single-cell sequencing (PMID 29925944)
- Stxbp6: single-cell sequencing (PMID 29925944)
- Sulf1: single-cell sequencing (PMID 29925944)
- Sytl2: single-cell sequencing (PMID 29925944)
- Tek: single-cell sequencing (PMID 29925944)
- Tgfbr2: single-cell sequencing (PMID 29925944)
- Thbd: single-cell sequencing (PMID 29925944)
- Thbs2 (thrombospondin 2): single-cell sequencing (PMID 29925944)
- Tmem100: single-cell sequencing (PMID 29925944)
- Tmem158: single-cell sequencing (PMID 29925944)
- Tmsb4x: single-cell sequencing (PMID 29925944)
- Trio: single-cell sequencing (PMID 29925944)
- Ugdh: single-cell sequencing (PMID 29925944)
- Vgll3: single-cell sequencing (PMID 29925944)
- Xpnpep2: single-cell sequencing (PMID 29925944)
- Zfp385a: single-cell sequencing (PMID 29925944)
- Zyx (zyxin): single-cell sequencing (PMID 29925944)
